# maintenance of protein location in cell

Organism: Sus scrofa
Source: Gene Ontology annotations
Aspect: biological process
Evidence codes: IEA electronic annotation

Any process in which a protein is maintained in a specific location within, or in the membrane of, a cell, and is prevented from moving elsewhere.

Genes annotated directly (1):
- MDFI (MyoD family inhibitor): involved in, IEA

Further genes annotated to more specific terms (28):
ANK3, ARL2BP, BARD1, CCDC88A, COG7, ERLEC1, FAM76B, FREY1, HK2, HSPA5, INSIG1, INSIG2, KDELR1, KDELR2, KDELR3, LOC102165761, OS9, PGR, PINK1, RANGAP1, SKP1, SRGN, SUN1, SUPT7L, TAF3,
TAF8, TOPORS, TSPO

Identifier: GO:0032507
Parent terms: is a maintenance of protein location; is a maintenance of location in cell
Child terms with annotated genes: maintenance of protein location in mast cell secretory granule (1); maintenance of protein location in T cell secretory granule (1); protein retention in Golgi apparatus (1); maintenance of protein localization in organelle (24); maintenance of protein location in membrane (2)
